# nucleus (part 1 of 2)

Organism: Homo sapiens
Source: Harmonizome dataset GO Cellular Component Annotations 2015
Set type: cellular component

A membrane-bounded organelle of eukaryotic cells in which chromosomes are housed and replicated. In most cells, the nucleus contains all of the cell's chromosomes except the organellar chromosomes, and is the site of RNA synthesis and processing. In some species, or in specialized cell types, RNA metabolism or DNA replication may be absent. (Gene Ontology, GO_0005634)

Genes (4780):
BCAS2, RPAIN, PMCH, HNRNPF, ZBTB12, GSK3B, SNCA, CAMKMT, KDM4B, ZBTB43, TMCO6, FKTN, HECTD3, CREB3, FABP4, ZNF343, ZFP3, TBX22, EVI5, CPSF6, PPIG, ZNF81, CHP2, TRIM21, SEMG2,
MAGEC2, INVS, NAA11, ERCC8, ZSCAN21, CCNL1, ACOT13, WDR5, APOBEC3C, CREBZF, YY1AP1, WARS1, ZNF577, AGO2, HEY1, NEK1, MLLT6, SPANXC, NDRG1, HOXC4, ZNF410, POU3F2, BAZ2B, IDH3A, MTDH,
UBE2E1, SP140, DPRX, GNAI1, CSNK2A2, RPL30, FOXD4L3, CABP1, SERPINB3, SOX12, PRPF39, LAGE3, PSMD7, RANGRF, WBP11, IPO5, NDOR1, P4HA2, FAM193B, AIRE, CASP14, EGLN1, DPPA3, HOXA7, DUSP8,
ZNF100, ZNF827, RCOR2, SHPRH, GZMA, ZNF483, RORC, DAZ1, AZIN2, FEM1B, ZNF347, DNAJA3, PAPOLG, PINX1, NECAB3, CASP8AP2, TOPORS, SENP8, ZNF302, RBM34, C2orf42, UBA2, CFAP68, CSTF2T, SLC3A2,
RARB, ZKSCAN7, GABPA, UBASH3B, VPS36, RABGAP1L, NACC2, SAMSN1, OSR1, RBM4, UBE2V2, GBP4, IQCN, FAM170A, MTAP, MED12, TBX19, THEMIS2, NOC4L, PICALM, HASPIN, DNAJC17, KAZN, NDUFA9, CBX5,
RHOC, HNRNPD, PBX1, POLR2B, RBBP4, BEX1, WDFY1, ATRIP, RSRC1, ZNF580, NUP42, IKZF2, XPO1, POLR2H, ZNF221, CTBP1, USP17L17, CFAP45, EPC1, SRF, AIM2, FLG, MAB21L1, MVB12B, RIOX2,
ALX3, PCNA, LDHC, TLE5, DOK1, XIAP, PPARGC1B, ACTN4, ADCY1, MBP, TSPY8, ZNF556, HNF1B, FOXK2, TOMM34, ZNF273, CLCC1, SBF1, PDLIM7, NASP, RAMAC, ZNF587B, WDR74, TRDMT1, MBTD1,
SCML4, ZNF280D, PLCB4, P3H1, N4BP2L2, ANKRD1, POU6F2, BLM, PISD, BRWD1, YBX3, SPMIP9, HMGB4, TBX20, CDK1, NUDT21, KLF16, ZFP30, ZFP28, ACTL6A, BAP1, NCOA2, R3HDM4, ODF2, APOA1,
PARP14, TOPBP1, TLX3, PCBP3, ITPRID2, MARK2, ILF3, ZNF829, USP36, AKAP17A, FEZF2, ZNF263, ZNF547, PARD6B, COMMD8, MIS12, RPL3, PRAC1, PKD1, CCND1, TARBP1, RACK1, ZBTB6, PARP10, GPX1,
IQSEC1, TXK, DNA2, USF2, TOP3A, HSPB2, XPO6, ACACB, ZNF124, TAF3, SMYD1, LANCL1, BEX3, ACTL6B, ZNF668, CASP2, HAT1, UNCX, FOXN2, PIWIL4, CT83, TIGD1, DUXA, PLEKHA2, ASPA,
ZNF384, POGZ, CELF1, KATNA1, MEN1, MGRN1, MAGED1, ESR2, ZFY, CDC14A, TAF5, PARL, TEKT1, HOXA4, TNPO3, SMAD1, DUSP22, USP10, AKT1, SLFN11, LIG1, PPP2R3C, ZFP90, COMMD3, DICER1,
SMG1, CRYM, NDC80, MLH1, HOXD1, RPA2, BAG5, RHOXF1, PTEN, ESR1, PHLPP2, DEK, RBM42, IPO9, CYB5R5, NUDT6, ING5, PRDM1, SOX21, RNF187, ABI1, RGN, SRP19, GSTP1, EFCAB6,
TSEN34, ZEB1, PPP4C, SP110, PTPN20, ZNF350, ANKRA2, ZNF582, TRIP13, NONO, CRK, ZNF703, MEGF8, E2F6, MAB21L2, SORBS1, ZNF879, NCAPH, RAD54B, USP17L18, ZNF860, CEBPB, HNRNPL, SYCP2, FOXI2,
RALY, ELOA3BP, PER3, FOXR2, H2BC15, NFIL3, PSMB7, CARF, BCL11B, PRPF6, MZF1, SCAF11, TRADD, MPHOSPH8, SERPINB9, PRIMPOL, DUSP18, ZEB2, NFATC4, LGALS14, L3MBTL4, CDC73, ALKBH8, UBXN6, CAMK1D,
ZNF432, SNRNP200, EIF3K, CDK6, HIRIP3, SF1, ZNF28, NPAS1, PTPN13, ONECUT1, SCCPDH, REPIN1, PITX1, RIPPLY3, ALG2, TCEAL3, UBA5, ZZZ3, ZNF630, NKX2-4, FAM162A, EEF1E1, APBB2, PER1, TEX35,
CYB5R2, MED1, NHERF2, USP17L22, CCNJ, NFATC1, RPL9, ZNF730, EIF2D, CAPS, TEKT5, FGF14, ZMYM1, DCXR, TRMT10A, HOXD13, SMC2, ZNF34, RDH14, ZNF551, PABPN1, KLF11, RAG1, MYCL, DHX34,
DHX9, PPIE, TULP3, EME1, ZNF581, HDAC7, SYK, HDAC1, ATOH8, GRIK4, PPARD, RPL7A, UBE2E3, VWA5A, IRX6, HNRNPA3, KDM6B, FERMT2, ALDOA, POLE4, NEIL1, TCF7, INF2, KDM2B, VEZF1,
PIMREG, SLF2, DERA, KMT2A, C16orf78, ZNF41, ZNF433, NFKB2, ATF7IP2, CREB3L3, UBE2NL, ZKSCAN3, MASTL, ZNF268, TINF2, ZNF729, AGBL5, RETN, EXO1, CCHCR1, CXXC1, DKC1, DDX46, TRAK1, AGAP2,
HOMEZ, GRAP2, NAB1, ATXN7, ZNF3, PPM1A, SNRK, SP7, HES7, ZNF71, FBH1, HECTD1, RTEL1, DCLK3, KCTD13, ZNF766, HDAC4, TCEAL5, MSMB, CYLC2, SP2, TIGD7, MPC2, KRT5, TRIM32,
TCEAL7, SMPX, MXD1, MACROD1, TAOK2, CAMKK1, SRRM1, TGS1, IRF7, SESN3, OAS1, CEP57, ZNF586, ZBTB40, NKX2-1, PAX7, ZNF519, RRP15, AFMID, PLSCR1, CHD2, MED27, CITED4, FOXP4, ZNF296,
NTAQ1, HNRNPH1, PRKAG1, NIBAN2, PTK2, PTF1A, USP17L2, UTP18, TEF, ZNF304, CHMP5, SLC30A9, SKIC2, ADIG, ZBTB45, NSMCE3, MSANTD4, POU5F1B, H1-7, C2CD4A, TTBK2, SRSF4, RPS6, ZNF707, RP9,
ID4, ASB10, ZNF133, STK3, SALL3, MSGN1, VPS25, FTMT, RNF138, XRCC5, KATNAL1, ZNF658, RBM47, BCCIP, FUBP3, TIAL1, ZNF438, ZNF80, MYO18A, SIX4, CDC20, EVC2, RPL10A, PELI1, ZSWIM7,
XAF1, YAF2, NECAB1, ZNF616, CATIP, SMC5, DCLRE1B, SUPT4H1, EGLN3, ZFP37, SLC25A42, ZNF267, CTNNB1, SENP3, RFX7, APOE, GTF2F2, PSMB5, LMX1A, MIOS, ZWINT, FGFR1, EMX1, TBX6, WASL,
TPP2, PLEKHO1, IGF2BP3, BIVM, FIBP, COMMD9, DDN, HSBP1, UBE3C, SWAP70, ACP3, ACSL5, MED19, PSMA7, TMEM250, HMGB2, SDR39U1, DET1, TAF6, SPATA31F1, ZNF7, MAPK8, ZNF146, H1-10, ATP5F1B,
ZNF639, AMDHD2, CCNDBP1, LCORL, TSC22D1, MTA1, ZNF319, HSPB1, RPN2, SPATA33, PRMT1, CLDN19, RAVER2, DOT1L, S100A9, POLR2D, CSRNP2, TPRX1, PABPC1, ZNF862, ELOA, NUP37, SOX4, ATF7IP, RRAGD,
HUNK, NAB2, STOX1, FBL, PBX2, ZC3H7A, PSMC6, DMTF1, MAP1S, IKZF4, POLR1G, SLC4A1AP, EPS15L1, ACAD9, RHOXF2B, DGUOK, THOC5, RAD52, PHLPP1, NAA16, RFC5, PLEKHA7, ZNF689, RAD9A, NXF3,
MYCN, SSX2IP, CNOT11, ZNF232, USP17L12, GLI1, GLMP, GLIS3, ESRRB, CDCA7L, ZNF652, MKI67, HNRNPH2, PPP2R1A, RAB6C, SSX1, IRF9, EXOSC7, SNX10, BNIP3, MSRB1, GET3, NOC2L, RFX5, NOL4,
BRMS1, CYCS, CSRNP3, CSRP1, HUWE1, TGFA, MBD5, SP8, ALYREF, BBS7, EXOSC2, UTP15, CAND2, ZNF22, FHOD1, ZNF182, BHLHE23, SIPA1, DYNLL2, RAD50, ZNF254, DUSP2, MTPN, ARNT2, UTF1,
CGGBP1, VRK3, USP37, GLRX5, SRP54, PRKCE, AXIN1, BIN1, SFMBT2, LY6K, SSNA1, TUBA3E, FOXP3, TFCP2, DRD1, L3MBTL2, KDM6A, KMT2B, POLN, FOXB1, THRB, H2BC17, PDCD6, TENM4, CALCOCO1,
BTG1, UBXN2A, TOB2, ZNF792, FYN, TBX21, TCOF1, LMNA, CCIN, CDK12, DHX30, TAF8, RBM20, HSPA2, JUP, WDR62, TSSK3, ZBTB41, BYSL, MYPN, PKNOX1, ZNF548, ZNF777, DCK, CALB1,
TENT4A, RAD23B, ZNF611, GMEB1, GATA5, URGCP, PEBP1, ALKBH3, AAAS, HNRNPUL2, FASLG, ZBTB2, ZNF431, RPAP1, UHRF2, CTNND1, BNC2, MRE11, TACR3, ZBP1, CAMK2D, ARRB1, ISL1, NCBP2, ZNF275,
TMBIM6, HINFP, PPP2CB, FAS, FLCN, LIMS2, PSMB4, CFAP20, SMU1, ZNF283, BRWD3, RASD1, GSC, PDE1A, ZNF281, ELK1, PA2G4, DMRT1, PRKCD, INO80E, RECQL4, RNF111, LCOR, NCAPD3, RAB2A,
CRTC1, NFATC2IP, MED7, PLIN2, XPO5, H4C7, SCAF1, TBX1, PRPF4, NDUFAF6, SLC25A5, PNKP, ZIK1, TRA2B, MAGI3, ERCC5, TXNL1, ZMAT2, FMN1, MBD4, MLF2, C1orf174, CLIC1, DNASE1L2, PDCD11,
NPEPL1, CRYAB, ACADVL, PSMA3, API5, PIN1, PLD4, CDKL3, CDKN2A, GFI1B, FOXP2, ZKSCAN1, ZC4H2, SMAD9, BCL6B, ZNF518B, GLIS2, RNF14, RPS7, PANK1, MEOX2, TRIM68, ZNF84, CNBP, ZNF107,
ZSCAN5B, HIPK2, TRNAU1AP, ZNF671, IRF2BP2, BAG4, SPAG16, VGLL2, TLE1, CREBBP, UBL5, RGS17, ELF2, PRDM6, STK36, RMP64, IPMK, RGS7BP, KCNIP3, ZNF620, EMG1, PXT1, DDX53, EIF3A, MSH3,
TFAP4, NEK2, ZSCAN18, SERPINB6, DTX1, H2BC14, ZBTB38, H2BC1, NIFK, FOXD4L4, STRA8, CSNK1D, MAPK1, MAP3K7CL, ZBTB22, KIFC1, SARNP, HES6, ZNF646, EBF2, SLC25A31, KMT2D, ZNF735, HELLS, ISOC2,
RAD51, SFPQ, SKP2, SFN, XRCC4, RNF20, ZNF550, IRS1, FAN1, PROX2, HIVEP3, TADA2A, OTUB2, GNB5, MARVELD1, ZMYND15, KRR1, TBC1D1, ERCC6, MEX3A, LSM3, COPS8, ZNF773, ZNF91, ZNF526,
ZFAT, EYA4, HOXD4, AURKB, NEMF, POLD4, SNAI1, CCDC86, MTREX, SOD1, CLU, PARG, USP17L21, PUS1, NKX2-5, AEBP1, DUSP4, THOC1, DCAF8, RNF112, HOXD8, USP17L19, IRX5, ZNF732, DIMT1,
RPS25, DLC1, EPN1, PHB1, TFCP2L1, USP15, PPP4R2, ZNF513, DMRTA2, PADI6, PRDM4, IWS1, BABAM1, HAND1, DUSP23, FBXO5, DUSP16, ZNF500, YWHAB, VGLL4, ORC4, NAT10, RRAGA, CBX4, GOLGA3,
YY2, ANKRD49, WAPL, GARIN3, RAI14, HSPA5, ZNF440, ZNF417, VPS26C, MSN, PTGS1, ZNF25, EIF1, GRB2, SLFN5, ASCL1, STRIP1, RNF4, NLE1, CPEB3, PGD, SLC5A5, ZW10, ZNF219, ATN1,
NSD3, NME1, ATAD5, DEF6, RRS1, NAA15, MAD2L2, PKN3, TCEA1, RIF1, ANAPC4, RPP25L, ZNF746, S100P, BRD7, CPEB4, COMMD4, CREB3L2, PFN1, FOXS1, TNK2, CAPZA3, SIAH3, ZNF763, HOXB7,
ZGPAT, PSMC5, ADAR, HLTF, FHL1, SPATA2, ZNF16, BCL2L12, ZHX1, ATP5PB, HOXA13, ZNF679, MT1A, PITX2, TDP1, NUDCD1, NUCKS1, ZNF684, BCL10, DENND4B, ZNF540, HES2, PIP5K1C, DGKI, FOXL1,
CDKL5, PIK3R2, MED6, MX2, RPS6KA1, MAMSTR, S100A6, USP11, RFX3, ITGB1BP1, DNAJB8, ENOPH1, FANCE, FEN1, MORN3, ZBTB47, UCHL3, RASSF1, LYAR, SNRNP70, ANGPT2, SYTL2, SH3BGRL3, EXOSC9, LARS1,
NKRF, RBFOX2, STRADB, RTRAF, C1orf52, RBM11, DDX1, RSPO1, TCF24, CIZ1, KDM5B, ZNF653, KRT14, CDKN1C, PRMT5, PRDM16, FOXR1, RNF126, YBX2, ZFHX2, RERE, RALGAPA1, ZNF800, ARID3C, ITGB3,
POLL, ARID3B, JDP2, KANSL1, RREB1, ZMIZ2, RHBDD2, ASF1A, KDM5C, RAX2, ING2, ZMYND11, ESRP1, FYRD1, SPANXB1, FAM50A, NEIL3, TAF1B, AGTPBP1, HNRNPA2B1, TOE1, ARNT, PRMT6, MEF2C, HESX1,
ACO2, HERC5, ZBTB35, DAP3, RPL5, KATNB1, SPAG7, ZNF394, ZXDC, CCNB1, UPF2, EGR3, SLC25A10, RAB3IP, GABPB1, ZNF181, DSN1, IRF2BPL, DDX5, TP63, ADRA1B, FAM50B, REEP6, TRIM63, SLC10A2,
EXOSC8, SENP1, THAP12, ZBTB39, GTF2B, H1-2, ADD1, TLE6, SUB1, YAP1, CRYL1, LDB1, INIP, KDM1A, MAPKAPK3, TCF20, KIF18B, STAT1, NCOA3, APBA1, PBX3, SPHK1, TOP3B, HORMAD1, UFSP2,
THEMIS, HNRNPU, ZNF493, BRCC3, RIT2, OAS2, NR4A3, ZNF740, SP100, MCMBP, TNPO2, PTMS, HDGFL1, DCANP1, ZNF385B, MALT1, ZNF222, EIF5B, NENF, TRIM35, ZFHX3, CTDSPL, RYK, SIRT5, ADAM10,
RBM5, CDK14, MNT, ADARB2, CBX7, RNMT, RPF2, SRPK1, KLHDC2, ZNF227, PRRC2A, SUMO3, JAK1, ZFP41, ARGFX, GEMIN2, BRD8, ZNF286A, DHX8, AHNAK, TWIST1, NUP214, IZUMO4, LAP3, SPATA24,
ZC3HC1, PCGF6, GATA3, TSC2, SPOP, VPS72, PGK2, TSHZ3, ZCCHC8, GMNC, RANBP3, ZNF664, HMX1, PPIB, PTPN23, TSN, CBFB, ORC1, RNASEH2B, ZBTB18, ZNF132, SPECC1, SIX1, ZFP36, ZNF397,
HSF2, OGFR, ZNF419, MYOCD, ZNF274, HMGN1, SYCP1, MAEA, ZNF446, PCGF3, AQP1, ZFX, OAZ3, ZNF562, CSNK1A1L, KMT2C, TUBB6, CDCA4, TNR, C16orf46, MMS19, RRP36, MICAL2, YWHAZ, MYOZ1,
HMX2, RPS9, NR2F6, ZCCHC7, ZNF503, SFSWAP, UBE2Q1, TXNRD3, BRPF1, ATF4, ZNF529, RSL24D1, RPS13, ZNF579, HSF5, CDCA5, NR5A2, RTCA, KAT14, TMEM192, CDC7, CAMK1, KHDRBS3, SPDEF, ANXA1,
AXIN2, EFCAB13, SCAPER, MUTYH, ZNF26, CPSF7, POLR2L, ACTR5, ZNF775, STRADA, S100PBP, CRX, PIP5K1A, RNF11, IMPDH2, ZNF781, WHR1, NF1, RBM45, BCL2L13, ZBTB33, AIPL1, CRHBP, UFM1, NEK3,
PFDN2, TOX3, NUB1, ARL3, PRKAA1, E2F7, PPM1G, SSBP2, ZSCAN10, SNRNP35, DIP2A, MPHOSPH6, ZNF439, GORAB, UFD1, IFIH1, SPIC, PSMC3, CENPH, GK, PLRG1, SPACDR, CALR, GTF2F1, ZNF14,
GRK5, ESX1, PREB, NEDD4, CCNY, BUD13, FOXP1, TACC2, ZC3H14, WDR3, GON4L, ZNF284, MED15, GPX4, USP7, CENPA, SOHLH1, ATP1A3, IP6K3, XBP1, CDK5, ZNF776, SRP14, VBP1, BLZF1,
ZNF692, UBD, ZNF568, DNAJC9, SF3B1, ZSCAN2, ALOX15B, NFIC, RIBC2, ZNF609, CEP131, TFE3, ZNF589, CNOT8, SCML1, NXF5, STPG1, NIT1, FBXW11, UMPS, ZFP36L1, TRAPPC2, SSRP1, COIL, ABTB2,
CNOT6L, RBM6, TDG, MYT1, NXT2, HSPA4L, ZNF518A, CEBPG, CRYGD, MRTFB, ZNHIT1, LRRC10, ALKBH2, ASXL3, CHD9, FTSJ3, CELF4, CENPU, ZNF316, ATF6B, HIF1AN, NANOS3, TACSTD2, SCAI, GNPDA2,
FOXD4, ZNF784, DDX25, DMRT3, DCLRE1A, EXD2, HSPB7, HIVEP1, MAP2K7, TNFRSF1B, FOSL2, ANKRD30A, EIF2S3, ELF1, DHX57, ANK1, SH2B1, FOXD4L5, PER2, ODAM, SACK1G, PRMT7, NEDD8, KAT5, TP53BP1,
CDK8, ANKRD34B, CNOT4, GABPB2, ADRB2, AKAP8L, WWP2, ZNF99, H2AC1, CHP1, ASH1L, ECPAS, EEF2, OTX1, RB1, HOXC12, OSBP, RLIM, ADNP, PHF13, GBP2, VCX, TP73, RXRA, ING3,
DDX20, PWP1, TBL1XR1, LHX3, MACROH2A1, TRMT5, IFRD2, DOCK1, ZNF799, MACO1, MYC, TUB, TRIOBP, MELK, RHOXF2, ZNF496, HCFC2, ZC3H8, ZNF140, MED16, DNMT1, PKM, LYN, NANOG, ZIM3,
LMO2, ZMYM4, PDX1, ABL1, SMAD2, GPBP1L1, CSNK1G3, FGF10, GADD45A, UNG, MED24, ELK3, SMC4, DHX16, AIMP1, TET1, HIP1, PRPF3, EGFR, WDR4, GTF2IRD2, RNF17, PPP1R7, IDH3B, RNF168,
RAB8A, SYCE3, SMURF2, PFN3, POU3F1, EGR2, ZNF705G, OCRL, BNIPL, ESPL1, NFYA, ANAPC5, RPRD1B, HOXC13, USP47, ZNF212, PHF7, SDCBP, RBM24, DDX39A, AGO1, ZNF682, TSSK2, PMS1, GEMIN8,
SIRT6, TTBK1, MCM3AP, ZNF385D, SAPCD2, NOS3, BHLHE40, RGCC, TXN, DUSP26, KCTD5, ATRX, NAIF1, SFRP4, ANKRD54, SREBF2, RNF216, TALDO1, DNAJB1, HERC4, ZNF329, CLIC2, PARD6A, GMEB2, DMRT2,
GNA13, UBE2K, LMO7, POU2AF1, PRDM5, SCMH1, CRY1, ZNF770, PIK3C2A, ZNF142, ING1, SMARCA2, ZNF282, S100A11, OVOL2, LDOC1, ACTN1, PLSCR2, RPL6, ZNF395, RRM2, TOP1MT, SPEG, SORBS3, PHF8,
TBX5, ARHGAP22, IGFN1, CIMIP2A, ZNF524, APPBP2, TASOR2, TXNDC2, PLAGL2, TDP2, TMF1, SAP25, EPN3, ZNF141, ZRANB1, MCC, MOCS2, TRIM55, USP17L5, BRSK1, PCGF5, ZNF764, RPS6KA6, CAMKK2, FBXO25,
CSRP2, RBBP7, PRDX4, MAD2L1, ZNF248, PELO, CDKN2D, ANKRD37, OIP5, PPWD1, ERBIN, MKNK1, PRKCI, TCF7L2, ITCH, NKX3-2, HOXD12, PSMD10, MYCBP, NOB1, PPP1R1B, CFAP298, ATOH1, FIGNL1, PRDX5,
YTHDC1, ZNF558, EEF1D, OLIG3, SAMD4B, MTF1, MYOG, NUSAP1, HES1, USP1, XPA, ASCL2, XAB2, RPS8, CEBPD, METTL16, RPL15, SUPT16H, SRSF2, TMEM115, MCM2, ZNF570, PARP15, TNP2, PARVA,
ANKRD42, PSME3IP1, RPS6KA3, HIPK1, NCBP1, POLE, MTUS1, ATP5MF, ENC1, KLF6, SSX5, FOXJ1, NTMT1, DHX38, RBFOX3, ZNF805, DMRTC2, SMG5, BDP1, SUPV3L1, ZSCAN31, ORC2, MBNL2, GADD45GIP1, SBDS,
ACRBP, BCLAF1, NTMT2, DMBX1, ZNF501, EZH2, GATA4, ZNF563, PDHA1, BECN1, IRF6, ZNF215, RPS6KB2, PYDC1, DCX, ALX4, EEF1A2, POP7, ACTRT3, POLR2F, CTNNBL1, HERC3, CSNK2B, SIM1, SRCAP,
HDAC2, NOTCH4, PMS2, TERF1, PRKCG, ZNF619, NLK, PSMA6, NAA10, EXOSC4, IRAK1, ZNF561, PHF11, ZNF597, RBMXL2, TLX1, ZNF699, HOXB4, SMAD3, ATF2, ARHGAP19, INTS5, RFX2, USP17L1, SLC7A5,
RUSC1, HSP90B1, ZBTB42, ZNF444, ANKAR, LRPPRC, ZNF607, PPP1CC, ATOH7, ZNF226, PRSS37, CWC15, BEND6, ZSWIM9, DONSON, RUNX1, GARIN4, ZNF623, NOS2, ZXDB, PRDM7, MED17, NAT14, IGHMBP2, ARMC7,
NLRC4, CPEB2, NFAT5, MRTO4, METAP1, TIPARP, ZMAT1, LEUTX, ODAD2, ZNF585B, ADNP2, RGS10, SPC24, H1-6, WRAP53, EXOSC5, STAT5B, STK24, AFF3, ZNF414, SOX3, PIK3CB, ZNF677, AURKAIP1, OTX2,
ONECUT3, NOL6, ZNF555, ZNF408, MSX1, BRAF, ARL2BP, RAD18, NANOGNB, SSH3, KCTD1, PRR11, FGF13, PSMA4, ZNF774, THRAP3, PPARGC1A, WDR33, PARP9, ACR, DPCD, AQR, HIPK3, ZNF701, PDZD7,
ALMS1, FGD2, S100A7, RPP38, ZNF20, FEZF1, ZNF239, EME2, AURKA, SERBP1, PCBD2, IL37, RXRB, BIRC8, KLF10, GADD45G, CDKN2C, ZBTB8A, ZNF23, PPP2CA, TCF7L1, ZNF544, CNOT6, ANO7, LIMK2,
CTH, FAM120B, NUCLEOLIN, RCAN1, KANSL3, GLI4, GATAD2A, IPO11, LHX1, TSPYL6, SF3B5, GCHFR, EYA3, KLK1, GOLGA2, SPANXD, ZNF345, NSMF, HOXA6, ZNF398, METTL14, TFDP3, STAG1, ASCL4, UBR5,
RIPPLY2, HEXD, CITED1, HERC6, CTCFL, NPAT, BATF2, ELF5, C9orf72, ZMAT4, MSH4, ZNF449, EXD3, EP300, KLF7, GNL3L, ZNF280B, TCERG1, WWP1, SUMO1, ZNF543, QTRT1, ZNF43, PSMD11, IKZF1,
NFATC2, LANCL2, UBLCP1, ARID4B, ANXA2, HUS1, B9D2, MLH3, ZNF317, SPDYC, PRDM2, NEK6, ZPBP, USP17L11, ZNF736, FAM81B, CMIP, TIGD2, LARP1B, NEUROG3, COQ7, BCDIN3D, ZNF713, DAZL, PPM1D,
ZSCAN1, GLIS1, FBXO7, COMMD1, HTATSF1, ZXDA, IRAK4, GNL3, SOX10, ILF2, CBFA2T2, NR1D2, TRIM22, BCL6, UNKL, TBX10, ZNF354B, SRSF7, GATAD1, NOCT, POU3F3, DAXX, RPA4, ANKRD2, PRPF31,
PAK6, EBNA1BP2, ANG, ACADM, KDM2A, AKIRIN1, MRFAP1, HNRNPA0, CCDC85B, PTGIS, RBMX, NRL, WIZ, TFAP2C, NOP58, GLRX2, UGP2, SPAG6, ZFP36L2, ELOF1, SNAPC5, AR, DUX1, BMAL2, IRF5,
MRGBP, WDR11, SIK2, PARP4, RUVBL2, SLC50A1, TCF12, AFTPH, RING1, APPL1, OVOL1, FTO, DYRK1B, RNF151, MBNL1, KLF12, CLNS1A, MED4, PITHD1, STX1B, DHCR24, PCBP2, PRDM12, TCL1A, DTNBP1,
SPO11, NR3C1, PLCZ1, TRIP6, DPM1, ALX1, CTCF, SLC25A11, WT1, TBPL2, HECTD2, ZNF708, USP17L3, DGCR8, USP17L8, RPL27, NFKBIZ, EIF2S2, LOX, AZGP1, CHMP4A, HSPB9, LPIN3, CALML6, USP29,
CAV2, SEPSECS, SEC14L2, BRCA2, RECQL5, GRWD1, BAX, ARID5B, NPPA, KIF6, MED14, TOX2, ARL4C, IGF2BP2, RHOB, PRPF19, TSSK1B, FOXH1, TAF5L, ZNF749, MCM8, OTP, NR2F1, SNAPC4, MAP7D3,
MYH9, HMGB3, ZFHX4, PASK, PPID, METTL1, KLF8, CENPV, RNF34, ZNF253, ZNF155, ZNF250, ECSIT, BCL2L15, CHMP2B, CNOT10, CAPN3, CDC14B, ERRFI1, SOCS1, MCM4, TNFRSF1A, NFE2L3, ZNF583, FBXL21P,
ZNF865, OSBPL1A, KLF3, SMARCA1, USP14, MAFB, CDYL, PAX1, H2BC18, ELL3, PRPF38A, BMAL1, EPB41L2, GBX2, CDT1, KDR, DUSP5, RNF146, CBFA2T3, NEDD4L, CASP7, CABYR, PDE2A, KRT9, VPS4B,
MXD3, UTP3, KIF2B, REL, HPSE, SERTAD3, SRRT, MIPOL1, CUL7, PPIL2, SOX9, EID1, ZNF613, SFMBT1, SPC25, INCA1, SH3BP4, ZFPL1, SCX, DBX1, ZNF665, PHC2, CDK11A, CARD19, ZNF92,
GSX2, KAT6B, TDRP, MT1H, ZC3H3, GMNN, PHIP, SSBP1, RBMY1B, AATF, GNPTAB, ZNF256, ZFP69B, VDAC1, TSLIG3B, ZNF502, METTL3, HELT, DYRK3, PRKAB1, SLC25A6, ZNF44, METTL17, NUF2, FLG2,
SNU13, PBOV1, PNCK, YARS1, CIART, SKOR1, INTS13, CSNK2A1, RPSA, ESS2, PRDM13, RPS6KA2, SLC25A19, MNDA, HNRNPH3, MKNK2, TRIM23, POLB, EIF3G, ZNF687, PGAP2, FOXK1, SHH, ZNF517, RBMS1,
MYF6, TAFAZZIN, SP9, POU2F3, ZNF790, ZNF711, JUND, CLSTN1, CAVIN1, PTMA, BATF, ZSWIM1, FOXA1, FSD1, HINT1, NFX1, MGST1, MYBL1, FOXA3, METTL21C, HOXD10, HMGA2, TYRO3, PRC1, DMC1,
SMC3, ZNF280A, CCNG1, TELO2, CMTR2, ZNF382, PSMC3IP, USP25, FOXO4, CALCOCO2, CHEK1, AHNAK2, MCM9, UBP1, EXOSC10, MT1E, ZNF662, JRKL, CSRP3, VSX1, MT1B, THAP5, TPRKB, TSPY4, PKP2,
HABP4, ACSL6, GEMIN7, FRK, THRA, ZFP69, CDC5L, DLX6, CDIP1, CBX2, ZFP1, HEATR1, CENPC, ZNF670, SLC2A1, RASSF5, WDR55, BEX2, ZNF24, HSPB3, SNW1, SERPINB10, FGFR2, MAP2K2, ZNF821,
MOCS1, TBR1, UACA, AKAP8, ZNF335, OSR2, H2AZ1, HOXA5, ZNF160, ADAP1, NSD1, INO80D, SPRYD4, TIGD3, ZNF135, CARD8, BSN, TREX1, TRIB1, CORO1A, SOX7, MYO6, NFE4, PDHB, NOTCH2,
RBMY1D, TUBB4B, APTX, SFR1, S100A1, NET1, SASH3, DLG1, TRIM28, CIMIP2C, ESRRA, TRIM69, H2AC20, AP5S1, ZNF578, LHX8, SAE1, ZYX, ZMYM5, NABP1, TARBP2, MNX1, CNOT9, S100A8, ZNF559,
CALCA, ASRGL1, NCOA5, ZNF837, ZIC3, PATZ1, ABCC6, WWOX, TAF13, BHLHA15, KRT1, JMY, SLC2A14, MDN1, TGIF2LY, SUMO2, CDKN1A, GPC6, ZNF354A, SETDB1, ZNF429, S100B, ZNF492, PKNOX2, ZNF808,
TP53BP2, MBIP, ARL4A, SENP7, ZNF121, HDGFL2, SNRPE, NKX2-3, TUBB2A, TSPYL4, ADIRF, PARP12, MYPOP, NCOR2, AK7, CLK4, CTNND2, SEPTIN2, ZNF761, NEK5, DLX3, BIRC3, MEOX1, MIER3, TPT1,
RUFY2, LTF, PHTF1, LOXL3, PSMC2, FAM220A, DPY19L2, TYMS, ZSCAN16, TATDN3, NPAS2, CHD8, ACTR8, ZNF280C, SSBP4, DNAAF1, CACTIN, GBX1, ZSCAN23, NTAN1, HOXD3, ATF7, NFRKB, STAP1, URI1,
FAM32A, ZNF484, PSMG2, SEPTIN4, KRT15, DNMT3L, FER, CSE1L, USP40, CHD7, ARIH2, NR0B1, ZNF98, TICRR, CLK3, UBE4B, CBX6, WTIP, ZNF782, AFF4, UBE2B, ACTG1, ADRA1A, VIRMA, STAG3

Link: http://amigo.geneontology.org/amigo/term/GO:0005634
